TFE3 (transcription factor binding to IGHM enhancer 3)
Homo sapiens, ChEA3 tissue library, heart

Content: genes co-expressed with the factor in samples of this tissue

Co-expressed genes (300):
BAX, RELL2, VAT1, TRIP6, VKORC1, PNPLA6, GFUS, TRAPPC14, NCLN, UBE2Z, BBC3, PLOD3, BCAP31, WDR46, PI4K2A, CEP170B, ZYX, SCAMP4, GRINA, SLC52A2, AP2S1, ABCC1, CDC42EP1, EDEM2, TMEM150A,
PISD, SLC39A1, SIRT7, YIF1B, AP5Z1, SPHK2, CLSTN1, TRIM46, ATP13A1, TMEM214, RPN2, SLC75A1, SLC35C1, TMEM184B, PPP1R18, MICAL1, SPSB2, SIGMAR1, MOGS, SHISA5, PEPD, SLC35B2, NCDN, SLC45A3, ARHGDIA,
MGAT4B, APMAP, NAGLU, AP2A1, RIC8A, PRAF2, FKBPL, MAPK7, ELOVL1, AP1S1, SRPRA, SRM, NOL6, NADK, IRAK1, GANAB, SHC1, SUMF2, TMED9, DPP3, AGTRAP, CTTN, SDF4, FTSJ1, KLF16,
TRMT61A, TP53, CYB561D1, TPD52L2, HDAC7, DGKQ, MYDGF, TM9SF1, IDUA, SH3BGRL3, SMPD2, VARS1, EMP3, SLC66A1, PSMD3, TMEM208, RNPEP, FCHSD1, PLPPR2, RBCK1, SSH3, ARFIP2, B3GAT3, ARPC3, STIMATE,
AKT1S1, GRN, RHBDF1, PLEKHO2, NAT9, DCAF4, P4HB, GALNS, YKT6, SARS1, GLMP, SLC1A5, RAB5C, UCHL1, MAN1B1, BLOC1S3, TSSK6, PLK3, TSPAN17, SNX33, R3HDM4, NRBF2, GPX1, MAN2B1, ERGIC1,
DNASE2, TMEM115, STXBP2, SCAMP5, KCTD5, SEC61A1, PLBD2, GSS, DCTD, NPR2, OTUD5, ZFYVE1, SLC39A7, SGSH, GMPPA, ZNF408, NACC1, LRRC8E, AEN, LRP10, ARF4, LMAN2, TPRA1, PRPS1, MED26,
DBNDD1, NAGPA, IQSEC2, ATP13A2, QSOX1, CACNG7, NCSTN, GPR108, C11orf24, DPAGT1, TRAF7, INF2, ENTREP3, XPO6, TMEM250, ITGB5, TBC1D9B, ABHD4, KPTN, GPR137, CAMK2N2, LMF2, BAIAP2L2, STX5, PIP5K1C,
DDB2, BORCS8-MEF2B, PDIA3, MYL12B, CLIP3, LY6E, RHOG, KLHL17, IGSF8, SCAMP2, SLC38A10, EPS8L2, ZDHHC5, ACVR1, LRRC59, ZMYND19, EIF5A, BYSL, FGFRL1, FTL, TRPC4AP, RASA3, SACK1G, SNAPC2, M1AP,
S100A16, ZDHHC16, ACOT7, YWHAH, PLCB3, LRRC42, B4GALT2, COLGALT1, PRELID1, KCND1, SLC4A11, UNC93B1, ZNF668, UBTD1, GIPC1, SLC12A9, BFAR, CLIC1, CD320, AP2M1, CD99, MMP17, TMED3, DAP, CLCN7,
LGALS1, PDLIM2, NPAS1, CTSA, YDJC, FBXL6, TRIM62, DCUN1D5, PIGV, TPBG, YARS1, RAB11FIP5, GRB2, ATP6V1B2, ERCC2, SHFL, TTLL12, DDOST, RELA, JOSD1, ZNF598, SHKBP1, UNC45A, PIP4K2C, PYCR1,
TBC1D2, HDAC10, BSDC1, GMPR2, BRMS1, PFN1, GPAT4, LRFN3, CLPTM1L, CD276, SFXN3, DEGS1, GBA1, S100A11, SPATA2L, GAA, TADA3, CORO1B, YIF1A, ARSA, NUMBL, B4GALT3, TNFRSF1A, NDOR1, BOP1,
TWNK, CDR2L, SYDE1, PPP1R14B, SWI5, VASN, LAMP1, ANXA5, PSMB5, CHPF, TOR1A, NLGN2, PHLDA3, SELENOM, MAP1S, GAREM2, MARVELD1, IMPDH1, KDELR1, DUSP14, TOR1B, CBLN3, DHX37, CCM2, SLC25A1
